Organism: Rattus norvegicus
Source: Rat Genome Database disease ontology annotations
Evidence codes: ISO sequence orthology

Genes annotated directly (1):
- Trnt1 (tRNA nucleotidyl transferase 1): ISO from OMIM; ISO from ClinVar PMID:24033266

Disease: sideroblastic anemia with B-cell immunodeficiency, periodic fevers, and developmental delay
A sideroblastic anemia characterized by onset of severe sideroblastic anemia in the neonatal period or infancy, has material basis in autosomal recessive inheritance of homozygous or compound heterozygous mutation in the TRNT1 gene on chromosome 3p26.
Identifier: DOID:0080209
Synonyms: SIFD
Parent terms: is a autosomal recessive disease; is a primary immunodeficiency disease; is a sideroblastic anemia; is a Fever; is a Developmental Disabilities
